Disease: Hirschsprung disease
Species: Homo sapiens
Database: GenCC gene-disease validity submissions
Identifier: MONDO:0018309

Genes (8):
- ERBB3 (erb-b2 receptor tyrosine kinase 3): supportive (autosomal dominant, Orphanet) PMID:33497358
- ATP7A (ATPase copper transporting alpha): supportive (autosomal dominant, Orphanet) PMID:33151932
- NRG1 (neuregulin 1): moderate (autosomal dominant, PanelApp Australia) PMID:21706185 PMID:22574178
- RET (ret proto-oncogene): supportive (autosomal dominant, Orphanet) PMID:31609069
- SMO (smoothened, frizzled class receptor): supportive (autosomal dominant, Orphanet) PMID:32413283
- SREBF1 (sterol regulatory element binding transcription factor 1): supportive (autosomal dominant, Orphanet) PMID:33151932
- ABCD1 (ATP binding cassette subfamily D member 1): supportive (autosomal dominant, Orphanet) PMID:33151932
- ERBB2 (erb-b2 receptor tyrosine kinase 2): supportive (autosomal dominant, Orphanet) PMID:33497358
